establishment of bipolar cell polarity involved in cell morphogenesis
Sus scrofa, Gene Ontology annotations

The specification and formation of bipolar intracellular organization or cell growth patterns that contribute to cell morphogenesis. Bipolar organization is the organization that is a mirror image along an axis from a plane.

Identifier: GO:0061159
Parent terms: is a establishment of bipolar cell polarity; part of cell morphogenesis
Aspect: biological process
Evidence codes: IEA electronic annotation

Genes annotated directly (1):
- PRICKLE1 (prickle planar cell polarity protein 1): involved in, IEA
